Organism: Mus musculus
Source: Enrichr library MGI Mammalian Phenotype 2017
Set type: genes associated with a phenotype

Genes (16):
- Furin (furin, paired basic amino acid cleaving enzyme)
- Myo18b (myosin XVIIIb)
- Dll4 (delta like canonical Notch ligand 4)
- Wnk1 (WNK lysine deficient protein kinase 1)
- Tll1 (tolloid-like)
- Braf (B-Raf proto-oncogene, serine/threonine kinase)
- Ptprb (protein tyrosine phosphatase receptor type B)
- Acvrl1 (activin A receptor, type II-like 1)
- Elp1 (elongator complex protein 1)
- Cxadr (coxsackie virus and adenovirus receptor)
- Bmp10 (bone morphogenetic protein 10)
- Hspg2 (perlecan (heparan sulfate proteoglycan 2))
- Ccm2 (cerebral cavernous malformation 2)
- Hdac7 (histone deacetylase 7)
- Kctd10 (potassium channel tetramerisation domain containing 10)
- Pip5k1c (phosphatidylinositol-4-phosphate 5-kinase, type 1 gamma)

Gene list: MP:0004783 abnormal cardinal vein morphology
